Organism: Gallus gallus
Source: Gene Ontology annotations
Aspect: biological process
Evidence codes: IBA biological aspect of ancestor

Genes annotated directly (1):
- RALGPS2 (Ral GEF with PH domain and SH3 binding motif 2): involved in, IBA

GO term: regulation of Ral protein signal transduction
Any process that modulates the frequency, rate or extent of Ral protein signal transduction.
Identifier: GO:0032485
Parent terms: is a regulation of small GTPase mediated signal transduction
Regulates: regulates Ral protein signal transduction
